GO term: SCF complex assembly
Species: Canis lupus familiaris
Database: Gene Ontology annotations
Description: The aggregation, arrangement and bonding together of a set of components to form the SKP1-Cullin/Cdc53-F-box protein ubiquitin ligase (SCF) complex.
Identifier: GO:0010265
Parent terms: is a protein-containing complex assembly
Aspect: biological process
Evidence codes: IBA biological aspect of ancestor; IEA electronic annotation

Genes annotated directly (2):
- CAND1 (cullin associated and neddylation dissociated 1): involved in, IEA; IBA
- CAND2 (cullin associated and neddylation dissociated 2 (putative)): involved in, IEA; IBA
